GO term: regulation of catalytic activity
Species: Danio rerio
Database: Gene Ontology annotations
Description: Any process that modulates the activity of an enzyme.
Identifier: GO:0050790
Synonyms: regulation of enzyme activity
Parent terms: is a regulation of molecular function
Child terms with annotated genes: positive regulation of catalytic activity (18); negative regulation of catalytic activity (10); regulation of hydrolase activity (19); regulation of transferase activity (20)
Aspect: biological process
Evidence codes: ISS sequence or structural similarity

Genes annotated directly (1):
- sh3bp4a (SH3-domain binding protein 4a): involved in, ISS

Further genes annotated to more specific terms (41):
- aida (axin interactor, dorsalization associated)
- axin1 (axin 1)
- banf1 (barrier to autointegration nuclear assembly factor 1)
- bcl2l16 (BCL2 like 16)
- dnmt3ab (DNA methyltransferase 3 alpha b)
- errfi1b (ERBB receptor feedback inhibitor 1b)
- esco2 (establishment of sister chromatid cohesion N-acetyltransferase 2)
- fbxo5 (F-box protein 5)
- fyna (FYN proto-oncogene, Src family tyrosine kinase a)
- fynb (FYN proto-oncogene, Src family tyrosine kinase b)
- gpr137ba (G protein-coupled receptor 137Ba)
- hdr (hematopoietic death receptor)
- hpn (hepsin)
- hsf4 (heat shock transcription factor 4)
- mad2l2 (mitotic arrest deficient 2 like 2)
- mrnip (MRN complex interacting protein)
- phactr4a (phosphatase and actin regulator 4a)
- phactr4b (phosphatase and actin regulator 4b)
- popdc1 (popeye domain cAMP effector 1)
- prrc1 (proline-rich coiled-coil 1)
- psen1 (presenilin 1)
- ptpra (protein tyrosine phosphatase receptor type A)
- pycard (PYD and CARD domain containing)
- rad21a (RAD21 cohesin complex component a)
- rgs8 (regulator of G protein signaling 8)
- ripor2 (RHO family interacting cell polarization regulator 2)
- rtraf (RNA transcription, translation and transport factor)
- scrib (scribble planar cell polarity protein)
- srgap2 (SLIT-ROBO Rho GTPase activating protein 2)
- svbp (small vasohibin binding protein)
- tbc1d7 (TBC1 domain family, member 7)
- tnfrsf1b (tumor necrosis factor receptor superfamily, member 1B)
- tp53 (tumor protein p53)
- ube2s (ubiquitin-conjugating enzyme E2S)
- usp44 (ubiquitin specific peptidase 44)
- vps51 (VPS51 subunit of GARP complex)
- wnt11f2 (wnt 11, family member 2)
- wnt5b (wingless-type MMTV integration site family, member 5b)
- yes1 (YES proto-oncogene 1, Src family tyrosine kinase)
- zfyve28 (zinc finger, FYVE domain containing 28)
- zgpat (zinc finger, CCCH-type with G patch domain)
